DNA endoreduplication
Mus musculus, Gene Ontology annotations

Regulated re-replication of DNA within a single cell cycle, resulting in an increased cell ploidy. An example of this process occurs in the synthesis of Drosophila salivary gland cell polytene chromosomes.

Identifier: GO:0042023
Synonyms: DNA endoreplication; DNA re-duplication
Parent terms: is a cell cycle DNA replication
Aspect: biological process
Evidence codes: IMP mutant phenotype

Genes annotated directly (1):
- Zpr1 (ZPR1 zinc finger): involved in, IMP PMID:15767679
